# maintenance of blood-brain barrier (GO:0035633)

Organism: Homo sapiens
Source: miEAA, GO Annotations indirect mature

microRNAs (680):
hsa-let-7a-5p, hsa-let-7b-5p, hsa-let-7c-5p, hsa-let-7d-5p, hsa-let-7e-5p, hsa-let-7f-5p, hsa-let-7g-5p, hsa-let-7i-3p, hsa-let-7i-5p, hsa-miR-1-3p, hsa-miR-100-5p, hsa-miR-101-3p, hsa-miR-103a-3p, hsa-miR-105-5p, hsa-miR-106a-5p, hsa-miR-106b-5p, hsa-miR-107, hsa-miR-10a-5p, hsa-miR-10b-3p, hsa-miR-10b-5p, hsa-miR-1180-3p, hsa-miR-1200, hsa-miR-1202, hsa-miR-1207-3p, hsa-miR-1207-5p,
hsa-miR-1224-5p, hsa-miR-1226-3p, hsa-miR-1227-3p, hsa-miR-1228-5p, hsa-miR-1234-3p, hsa-miR-1237-3p, hsa-miR-124-3p, hsa-miR-1243, hsa-miR-1248, hsa-miR-1249-5p, hsa-miR-1255a, hsa-miR-1255b-5p, hsa-miR-125a-3p, hsa-miR-125a-5p, hsa-miR-125b-5p, hsa-miR-127-5p, hsa-miR-1275, hsa-miR-128-3p, hsa-miR-1285-3p, hsa-miR-1285-5p, hsa-miR-1294, hsa-miR-1295a, hsa-miR-1296-3p, hsa-miR-1298-5p, hsa-miR-1303,
hsa-miR-1304-3p, hsa-miR-1307-3p, hsa-miR-130a-3p, hsa-miR-130b-3p, hsa-miR-130b-5p, hsa-miR-132-3p, hsa-miR-1321, hsa-miR-134-5p, hsa-miR-136-5p, hsa-miR-140-5p, hsa-miR-141-5p, hsa-miR-142-3p, hsa-miR-142-5p, hsa-miR-143-3p, hsa-miR-145-5p, hsa-miR-1468-3p, hsa-miR-146a-5p, hsa-miR-146b-5p, hsa-miR-1470, hsa-miR-147a, hsa-miR-149-3p, hsa-miR-149-5p, hsa-miR-150-5p, hsa-miR-151a-3p, hsa-miR-152-5p,
hsa-miR-153-3p, hsa-miR-155-5p, hsa-miR-15a-3p, hsa-miR-15a-5p, hsa-miR-15b-5p, hsa-miR-16-5p, hsa-miR-17-5p, hsa-miR-182-3p, hsa-miR-183-3p, hsa-miR-183-5p, hsa-miR-184, hsa-miR-186-3p, hsa-miR-186-5p, hsa-miR-187-5p, hsa-miR-188-5p, hsa-miR-18a-3p, hsa-miR-1909-3p, hsa-miR-190a-3p, hsa-miR-191-3p, hsa-miR-1910-5p, hsa-miR-1913, hsa-miR-1915-3p, hsa-miR-1915-5p, hsa-miR-192-3p, hsa-miR-192-5p,
hsa-miR-193a-3p, hsa-miR-193b-3p, hsa-miR-194-5p, hsa-miR-195-5p, hsa-miR-196a-5p, hsa-miR-197-3p, hsa-miR-19a-3p, hsa-miR-19a-5p, hsa-miR-19b-1-5p, hsa-miR-19b-2-5p, hsa-miR-19b-3p, hsa-miR-200a-3p, hsa-miR-202-3p, hsa-miR-203a-3p, hsa-miR-204-5p, hsa-miR-205-5p, hsa-miR-2052, hsa-miR-206, hsa-miR-20a-5p, hsa-miR-20b-5p, hsa-miR-21-5p, hsa-miR-211-5p, hsa-miR-2113, hsa-miR-2114-5p, hsa-miR-212-3p,
hsa-miR-212-5p, hsa-miR-215-5p, hsa-miR-216a-5p, hsa-miR-216b-3p, hsa-miR-218-5p, hsa-miR-221-3p, hsa-miR-221-5p, hsa-miR-222-3p, hsa-miR-223-3p, hsa-miR-223-5p, hsa-miR-224-3p, hsa-miR-224-5p, hsa-miR-2276-3p, hsa-miR-23a-3p, hsa-miR-23a-5p, hsa-miR-23b-3p, hsa-miR-2467-3p, hsa-miR-2467-5p, hsa-miR-25-3p, hsa-miR-25-5p, hsa-miR-26a-5p, hsa-miR-26b-5p, hsa-miR-27b-3p, hsa-miR-297, hsa-miR-299-3p,
hsa-miR-29a-3p, hsa-miR-29a-5p, hsa-miR-29b-3p, hsa-miR-29c-3p, hsa-miR-301a-3p, hsa-miR-301a-5p, hsa-miR-301b-3p, hsa-miR-301b-5p, hsa-miR-302a-3p, hsa-miR-302b-3p, hsa-miR-302b-5p, hsa-miR-302c-3p, hsa-miR-302d-3p, hsa-miR-302d-5p, hsa-miR-302e, hsa-miR-30a-5p, hsa-miR-30b-5p, hsa-miR-31-5p, hsa-miR-3117-5p, hsa-miR-3120-3p, hsa-miR-3123, hsa-miR-3130-5p, hsa-miR-3133, hsa-miR-3140-5p, hsa-miR-3148,
hsa-miR-3158-5p, hsa-miR-3173-3p, hsa-miR-3176, hsa-miR-3187-3p, hsa-miR-3187-5p, hsa-miR-3188, hsa-miR-3190-3p, hsa-miR-3190-5p, hsa-miR-3192-3p, hsa-miR-3194-5p, hsa-miR-32-5p, hsa-miR-3201, hsa-miR-320a-3p, hsa-miR-320b, hsa-miR-324-3p, hsa-miR-324-5p, hsa-miR-326, hsa-miR-329-3p, hsa-miR-329-5p, hsa-miR-331-3p, hsa-miR-335-5p, hsa-miR-337-3p, hsa-miR-338-5p, hsa-miR-33a-5p, hsa-miR-33b-5p,
hsa-miR-340-5p, hsa-miR-342-3p, hsa-miR-345-3p, hsa-miR-345-5p, hsa-miR-34a-5p, hsa-miR-34c-5p, hsa-miR-3529-3p, hsa-miR-3609, hsa-miR-361-5p, hsa-miR-3611, hsa-miR-3613-3p, hsa-miR-3613-5p, hsa-miR-362-3p, hsa-miR-3622b-5p, hsa-miR-363-3p, hsa-miR-3650, hsa-miR-3658, hsa-miR-365a-3p, hsa-miR-3666, hsa-miR-3667-5p, hsa-miR-367-3p, hsa-miR-3680-3p, hsa-miR-3688-3p, hsa-miR-371a-5p, hsa-miR-371b-5p,
hsa-miR-372-3p, hsa-miR-372-5p, hsa-miR-373-3p, hsa-miR-373-5p, hsa-miR-375-3p, hsa-miR-376c-3p, hsa-miR-377-3p, hsa-miR-377-5p, hsa-miR-378a-3p, hsa-miR-378g, hsa-miR-379-3p, hsa-miR-381-3p, hsa-miR-382-3p, hsa-miR-383-3p, hsa-miR-3910, hsa-miR-3912-3p, hsa-miR-3915, hsa-miR-3918, hsa-miR-3920, hsa-miR-3925-5p, hsa-miR-3927-3p, hsa-miR-3928-3p, hsa-miR-3934-5p, hsa-miR-3941, hsa-miR-3942-3p,
hsa-miR-3972, hsa-miR-3973, hsa-miR-3975, hsa-miR-411-3p, hsa-miR-411-5p, hsa-miR-412-3p, hsa-miR-423-5p, hsa-miR-424-5p, hsa-miR-4252, hsa-miR-4255, hsa-miR-4260, hsa-miR-4263, hsa-miR-4266, hsa-miR-4270, hsa-miR-4282, hsa-miR-4286, hsa-miR-4287, hsa-miR-4289, hsa-miR-4292, hsa-miR-4293, hsa-miR-4295, hsa-miR-4297, hsa-miR-4305, hsa-miR-4308, hsa-miR-4314,
hsa-miR-4316, hsa-miR-4319, hsa-miR-432-3p, hsa-miR-4323, hsa-miR-4324, hsa-miR-4325, hsa-miR-4328, hsa-miR-4432, hsa-miR-4433a-3p, hsa-miR-4433b-3p, hsa-miR-4434, hsa-miR-4436b-3p, hsa-miR-4441, hsa-miR-4446-5p, hsa-miR-4447, hsa-miR-4452, hsa-miR-4455, hsa-miR-4457, hsa-miR-4458, hsa-miR-4463, hsa-miR-4464, hsa-miR-4469, hsa-miR-4472, hsa-miR-4477a, hsa-miR-4477b,
hsa-miR-448, hsa-miR-4481, hsa-miR-4482-5p, hsa-miR-4484, hsa-miR-4486, hsa-miR-4491, hsa-miR-4493, hsa-miR-4499, hsa-miR-449b-3p, hsa-miR-4500, hsa-miR-450a-2-3p, hsa-miR-450b-5p, hsa-miR-4510, hsa-miR-4511, hsa-miR-4512, hsa-miR-4516, hsa-miR-451a, hsa-miR-451b, hsa-miR-452-5p, hsa-miR-4520-3p, hsa-miR-4521, hsa-miR-4524a-5p, hsa-miR-4524b-5p, hsa-miR-4525, hsa-miR-4529-5p,
hsa-miR-4531, hsa-miR-454-3p, hsa-miR-455-3p, hsa-miR-4632-5p, hsa-miR-4641, hsa-miR-4645-3p, hsa-miR-4650-3p, hsa-miR-4657, hsa-miR-4659a-3p, hsa-miR-4659b-3p, hsa-miR-4665-5p, hsa-miR-4667-3p, hsa-miR-4668-5p, hsa-miR-4676-3p, hsa-miR-4680-3p, hsa-miR-4685-3p, hsa-miR-4688, hsa-miR-4689, hsa-miR-4691-3p, hsa-miR-4696, hsa-miR-4697-3p, hsa-miR-4698, hsa-miR-4699-5p, hsa-miR-4700-3p, hsa-miR-4703-3p,
hsa-miR-4707-3p, hsa-miR-4708-3p, hsa-miR-4713-5p, hsa-miR-4717-5p, hsa-miR-4719, hsa-miR-4720-5p, hsa-miR-4723-5p, hsa-miR-4728-5p, hsa-miR-4731-3p, hsa-miR-4731-5p, hsa-miR-4732-3p, hsa-miR-4739, hsa-miR-4744, hsa-miR-4745-5p, hsa-miR-4748, hsa-miR-4755-3p, hsa-miR-4756-5p, hsa-miR-4760-3p, hsa-miR-4761-5p, hsa-miR-4762-3p, hsa-miR-4763-3p, hsa-miR-4766-5p, hsa-miR-4768-3p, hsa-miR-4772-3p, hsa-miR-4776-3p,
hsa-miR-4777-5p, hsa-miR-4786-5p, hsa-miR-4789-5p, hsa-miR-4791, hsa-miR-4793-3p, hsa-miR-4796-3p, hsa-miR-4799-3p, hsa-miR-4799-5p, hsa-miR-4801, hsa-miR-4802-3p, hsa-miR-484, hsa-miR-485-5p, hsa-miR-493-3p, hsa-miR-493-5p, hsa-miR-495-5p, hsa-miR-497-5p, hsa-miR-5003-5p, hsa-miR-5006-5p, hsa-miR-500a-5p, hsa-miR-5010-3p, hsa-miR-5010-5p, hsa-miR-5011-5p, hsa-miR-503-5p, hsa-miR-506-3p, hsa-miR-507,
hsa-miR-508-5p, hsa-miR-5089-3p, hsa-miR-5089-5p, hsa-miR-5100, hsa-miR-511-3p, hsa-miR-512-3p, hsa-miR-517-5p, hsa-miR-5186, hsa-miR-5189-5p, hsa-miR-518d-5p, hsa-miR-518e-5p, hsa-miR-518f-5p, hsa-miR-5195-3p, hsa-miR-5197-3p, hsa-miR-519a-3p, hsa-miR-519a-5p, hsa-miR-519b-3p, hsa-miR-519b-5p, hsa-miR-519c-3p, hsa-miR-519c-5p, hsa-miR-519d-3p, hsa-miR-520a-3p, hsa-miR-520b-3p, hsa-miR-520c-3p, hsa-miR-520c-5p,
hsa-miR-520d-3p, hsa-miR-520d-5p, hsa-miR-520e-3p, hsa-miR-520g-3p, hsa-miR-520g-5p, hsa-miR-520h, hsa-miR-522-3p, hsa-miR-522-5p, hsa-miR-523-5p, hsa-miR-524-3p, hsa-miR-524-5p, hsa-miR-525-3p, hsa-miR-526a-5p, hsa-miR-526b-3p, hsa-miR-539-5p, hsa-miR-544a, hsa-miR-544b, hsa-miR-545-3p, hsa-miR-545-5p, hsa-miR-548a-5p, hsa-miR-548aa, hsa-miR-548ab, hsa-miR-548ac, hsa-miR-548ad-5p, hsa-miR-548ae-3p,
hsa-miR-548ae-5p, hsa-miR-548ah-3p, hsa-miR-548ah-5p, hsa-miR-548aj-3p, hsa-miR-548aj-5p, hsa-miR-548ak, hsa-miR-548am-3p, hsa-miR-548am-5p, hsa-miR-548an, hsa-miR-548ap-3p, hsa-miR-548ap-5p, hsa-miR-548aq-3p, hsa-miR-548aq-5p, hsa-miR-548ar-5p, hsa-miR-548as-3p, hsa-miR-548as-5p, hsa-miR-548at-5p, hsa-miR-548au-5p, hsa-miR-548av-5p, hsa-miR-548aw, hsa-miR-548ay-5p, hsa-miR-548az-5p, hsa-miR-548b-5p, hsa-miR-548bb-3p, hsa-miR-548bb-5p,
hsa-miR-548c-3p, hsa-miR-548c-5p, hsa-miR-548d-3p, hsa-miR-548d-5p, hsa-miR-548f-5p, hsa-miR-548g-5p, hsa-miR-548h-3p, hsa-miR-548h-5p, hsa-miR-548i, hsa-miR-548j-3p, hsa-miR-548j-5p, hsa-miR-548k, hsa-miR-548l, hsa-miR-548n, hsa-miR-548o-5p, hsa-miR-548t-3p, hsa-miR-548t-5p, hsa-miR-548u, hsa-miR-548w, hsa-miR-548x-3p, hsa-miR-548x-5p, hsa-miR-548y, hsa-miR-548z, hsa-miR-557, hsa-miR-5572,
hsa-miR-5579-5p, hsa-miR-5580-3p, hsa-miR-5581-5p, hsa-miR-5582-3p, hsa-miR-5585-5p, hsa-miR-5586-5p, hsa-miR-5588-5p, hsa-miR-5589-5p, hsa-miR-559, hsa-miR-561-3p, hsa-miR-567, hsa-miR-5681a, hsa-miR-5692a, hsa-miR-5693, hsa-miR-5698, hsa-miR-5700, hsa-miR-5702, hsa-miR-5703, hsa-miR-5704, hsa-miR-574-5p, hsa-miR-576-3p, hsa-miR-576-5p, hsa-miR-580-3p, hsa-miR-589-3p, hsa-miR-595,
hsa-miR-597-3p, hsa-miR-603, hsa-miR-605-3p, hsa-miR-605-5p, hsa-miR-6076, hsa-miR-6086, hsa-miR-612, hsa-miR-6124, hsa-miR-6126, hsa-miR-6127, hsa-miR-6129, hsa-miR-613, hsa-miR-6130, hsa-miR-6132, hsa-miR-6133, hsa-miR-6134, hsa-miR-615-3p, hsa-miR-616-5p, hsa-miR-619-5p, hsa-miR-621, hsa-miR-626, hsa-miR-629-3p, hsa-miR-636, hsa-miR-642a-5p, hsa-miR-644a,
hsa-miR-646, hsa-miR-648, hsa-miR-6499-3p, hsa-miR-6504-3p, hsa-miR-6506-5p, hsa-miR-6507-3p, hsa-miR-6507-5p, hsa-miR-651-5p, hsa-miR-6510-3p, hsa-miR-6511b-5p, hsa-miR-6512-3p, hsa-miR-6512-5p, hsa-miR-6516-5p, hsa-miR-652-3p, hsa-miR-652-5p, hsa-miR-653-3p, hsa-miR-655-5p, hsa-miR-656-5p, hsa-miR-658, hsa-miR-660-5p, hsa-miR-661, hsa-miR-670-5p, hsa-miR-6716-5p, hsa-miR-6720-5p, hsa-miR-6721-5p,
hsa-miR-6722-3p, hsa-miR-6735-5p, hsa-miR-6738-3p, hsa-miR-6743-5p, hsa-miR-6744-5p, hsa-miR-6746-5p, hsa-miR-6751-5p, hsa-miR-6752-5p, hsa-miR-6754-5p, hsa-miR-676-5p, hsa-miR-6760-5p, hsa-miR-6764-5p, hsa-miR-6768-3p, hsa-miR-6770-5p, hsa-miR-6771-3p, hsa-miR-6772-5p, hsa-miR-6778-3p, hsa-miR-6783-5p, hsa-miR-6785-5p, hsa-miR-6791-5p, hsa-miR-6797-3p, hsa-miR-6797-5p, hsa-miR-6799-5p, hsa-miR-6803-5p, hsa-miR-6807-5p,
hsa-miR-6811-5p, hsa-miR-6818-5p, hsa-miR-6819-3p, hsa-miR-6825-5p, hsa-miR-6831-5p, hsa-miR-6832-3p, hsa-miR-6833-5p, hsa-miR-6835-3p, hsa-miR-6835-5p, hsa-miR-6836-5p, hsa-miR-6838-5p, hsa-miR-6842-5p, hsa-miR-6847-5p, hsa-miR-6849-3p, hsa-miR-6858-5p, hsa-miR-6860, hsa-miR-6866-3p, hsa-miR-6867-3p, hsa-miR-6867-5p, hsa-miR-6868-3p, hsa-miR-6870-3p, hsa-miR-6870-5p, hsa-miR-6872-3p, hsa-miR-6875-3p, hsa-miR-6876-3p,
hsa-miR-6877-3p, hsa-miR-6878-5p, hsa-miR-6879-5p, hsa-miR-6883-5p, hsa-miR-6884-3p, hsa-miR-6884-5p, hsa-miR-6888-5p, hsa-miR-6891-5p, hsa-miR-7-1-3p, hsa-miR-7-2-3p, hsa-miR-7107-5p, hsa-miR-7109-5p, hsa-miR-7110-5p, hsa-miR-7111-5p, hsa-miR-7113-3p, hsa-miR-7113-5p, hsa-miR-7151-3p, hsa-miR-7154-3p, hsa-miR-7161-5p, hsa-miR-744-5p, hsa-miR-758-3p, hsa-miR-764, hsa-miR-769-3p, hsa-miR-769-5p, hsa-miR-7703,
hsa-miR-7843-5p, hsa-miR-7854-3p, hsa-miR-7856-5p, hsa-miR-802, hsa-miR-8054, hsa-miR-8062, hsa-miR-8063, hsa-miR-8065, hsa-miR-8066, hsa-miR-8068, hsa-miR-8073, hsa-miR-8485, hsa-miR-877-3p, hsa-miR-877-5p, hsa-miR-891b, hsa-miR-892b, hsa-miR-892c-3p, hsa-miR-9-3p, hsa-miR-9-5p, hsa-miR-922, hsa-miR-92a-3p, hsa-miR-92b-3p, hsa-miR-93-3p, hsa-miR-93-5p, hsa-miR-935,
hsa-miR-937-5p, hsa-miR-96-5p, hsa-miR-98-5p, hsa-miR-99b-3p, hsa-miR-99b-5p
